Transcription factor: ZNF3 (zinc finger protein 3)
Species: Homo sapiens
Database: ChEA3 tissue library, upper GI
Content: genes co-expressed with the factor in samples of this tissue

Co-expressed genes (300):
SLC8A2, PHC1P1, RORB, RPL36P2, BTF3P10, OTP, MED26, RP11-252O18.3, CRISP1, LRTM2, RPS17P14, HNRNPCL1, NLRP14, AC000081.2, ANKRD30BP1, RP11-407N8.4, FDPSP3, RP11-35D5.4, ANKRD34C, TTI2, FKRP, RP11-298A10.1, YBX1P1, NIFKP7, SLC5A4P1,
RP11-83M16.4, RP11-427P5.2, MTND5P27, RP11-249L21.4, RAD21L1, CTC-360G5.8, FAM110D, CBLN4, ZNF555, PTH, NXF3, RPSAP11, ACTR3B, OR7E37P, RP3-466I7.1, MTATP6P2, TBC1D3D, GAREM1, CCL3P1, HNF4GP1, RP11-355K23B.1, RP11-804H8.5, PHB1P10, USP13, RP11-101E5.7,
RP11-317B7.2, AC126365.1, RP11-709P2.1, HMSD, UQCRC2P1, RP11-395C17.1, CFL1P7, GPR179, CD177P1, ZPBP, SULT6B1, AC090804.1, RP11-436H11.1, CASP5, NETO1, IFITM10, POM121L8P, CR2, SLC25A5P3, PARM1, DTD2, RPL35AP32, DAQB-331I12.15, GAPDHP40, RP11-723O4.6,
ACHE, OTOGL, GUCA2A, RP11-613H2.2, GPR21, TPRKB, RPL13AP17, RP11-397E7.1, POU5F1, KCNH3, MPPED2, GARIN6, AC003989.3, RPA3, SLC26A3, CR769776.3, CR848007.5, EIF1P7, MRPL37P1, TAS2R63P, ATRNL1, OSTCP1, PCDHGB1, CYP4Z1, AC006461.2,
ZNF850, RPL9P2, RP11-562I5.1, LUZP2, AC004824.1, AC004824.2, FLACC1, CDC42P6, RPL36P18, STK10, AC091654.7, ZNF771, ANK1, CYP3A7-CYP3A51P, CACNA1E, TUBB1, ZNF45, CUX2, HSPE1P9, RP3-347M6.2, SYMPK, P3H4, LCA5L, HSPB1P1, LSM1P1,
DDX47, BTBD8, ZNF362, BCL2, C1QTNF4, MARK1, STX7, MAPK11, NPPC, SLC23A1, RP11-347H15.2, COX6CP17, MYBL1, RPL12P6, MEIS3P1, UBA2, AC009487.6, CATSPER2P1, SHISAL2B, DCLRE1A, MIR9-1HG, ACTL11P, INTS12, USP32P2, RP13-582O9.6,
SPIB, TMEM89, OVCH1, CYP7B1, RPS4XP18, FSTL5, RP11-796G6.1, HTR1DP1, RPS3AP47, CMA1, RP11-367G18.2, FBXO11, DPF2, ATP2B2, TTC3P1, FAUP1, RP11-144C15.2, STARD6, VPS33B, LINC03042, UBA52P7, CTD-2545M3.6, DUT, MPP1, TMEM81,
ZNF789, TMEM60, PEAR1, ACAD9, C2CD4C, RP11-507M3.1, CYYR1, IDUA, FAM181A, RP11-267J23.1, BTN2A1, STK17B, LFNG, RP11-648O15.1, EEF1A1P11, SORCS3, ATP13A5, SYCE2, TRIM9, KIF2A, ATCAY, PCDH20, EXOC5P1, NSMCE2, RAB3C,
TP73, SLC26A10P, LSM12P1, ADAM1B, ATG2B, CDH12P1, CDH12P3, RP11-974F13, ARHGDIG, CIDEC, EGFL8, RP11-134E15.2, RTF2, MAGI2, FSCN2, FRS2, HEMGN, SMG1P4, DNAJB1, AC108925.1, CENPM, MYEF2, CEACAM21, RP11-974F13.1, SNAP47,
CDH12P4, TSHZ2, SCN1B, PKN1, PITHD1, RPS5P2, AC026248.1, LGI2, SLC22A16, HMGN1P20, ARMC6, UBTFL8, TEC, TIGAR, RPL39P36, CLNK, ZNF44, GYG2P1, TRPM7, HTRA3, NPB, PHACTR3, SPATA32, GPS2P2, SCN2A,
NPM2, FBXO46, GIPC3, ST6GALNAC4, CES1P1, PIP5KL1, LY96, RP11-128B16.5, CELF3, TRAPPC13, SLC20A1, OSCP1, COQ7, ENOX2, NIT1, ANKRD36BP2, INHBE, SH3BGR, DNAJC4, NLN, PCDHB18P, MRLN, DYSF, C2orf76, KCNMB4,
PRDX2, AP001052.1, RAB3IL1, NEK4, RBM38, RP11-475E11.9, PALM2AKAP2, PAX6, ZNF695, GALNT13, DCK, IGFLR1, SIAH2, TRPM6, MRPS17P1, CISH, C3orf70, RUNDC3B, RP4-800G7.1, DENND1B, SPDYE21, NYAP2, SYBU, SPACA9, TSPAN18
